Organism: Rattus norvegicus
Source: Gene Ontology annotations
Aspect: biological process
Evidence codes: IBA biological aspect of ancestor; IEA electronic annotation; ISO sequence orthology; ISS sequence or structural similarity

Genes annotated directly (15):
- Dear (dual endothelin 1, angiotensin II receptor): involved in, ISS
- Fam222a (family with sequence similarity 222, member A): acts upstream of or within, ISO
- Flt1 (Fms related receptor tyrosine kinase 1): involved in, IEA
- Flt4 (Fms related receptor tyrosine kinase 4): involved in, ISS; ISO
- Hspa12b (heat shock protein family A (Hsp70) member 12B): acts upstream of or within, ISO
- Nrp1 (neuropilin 1): involved in, IEA
- Nrp2 (neuropilin 2): involved in, IEA
- Nus1 (NUS1 dehydrodolichyl diphosphate synthase subunit): involved in, IEA; ISO
- Pgf (placental growth factor): involved in, IBA
- Pik3ca (phosphatidylinositol-4,5-bisphosphate 3-kinase, catalytic subunit alpha): involved in, IEA; ISO
- Pik3cd (phosphatidylinositol-4,5-bisphosphate 3-kinase, catalytic subunit delta): involved in, IEA; ISO
- Vegfa: involved in, IBA; ISO
- Vegfb: involved in, IBA; ISO
- Vegfc: involved in, IBA; IEA; ISO
- Vegfd: involved in, IBA

Genes annotated directly: involved in, ISO (6):
Foxc1, Gab1, Kdr, Mir26a1, Myo1c, Rela

Further genes annotated to more specific terms (2):
Pdgfrb, Pdgfra

GO term: vascular endothelial growth factor signaling pathway
The series of molecular signals initiated by vascular endothelial growth factor (VEGF) binding its receptor on the surface of the target cell, and ending with the regulation of a downstream cellular process, e.g. transcription.
Identifier: GO:0038084
Synonyms: vascular endothelial growth factor signalling pathway; VEGF signaling; VEGF-activated signaling pathway
Parent terms: is a cell surface receptor protein tyrosine kinase signaling pathway; part of cellular response to vascular endothelial growth factor stimulus
Child terms with annotated genes: VEGF-activated platelet-derived growth factor receptor signaling pathway (3); positive regulation of cell migration by vascular endothelial growth factor signaling pathway (1); VEGF-activated neuropilin signaling pathway (2)
